caudal fin skeleton
Danio rerio, ZFIN single-gene phenotypes, by affected structure or process

Median fin skeleton supporting the caudal fin.

Identifier: ZFA:0000862
Parent terms: is a axial fin skeleton; part of caudal fin
Child terms with annotated genes: urostyle (2); hypural (10); uroneural (2); epural (2); preural vertebra (4); specialized hemal arch and spine (10); caudal fin lepidotrichium (20); notochord posterior region (11); caudal fin actinotrichium (4); ural vertebra (2)
Aspect: zebrafish anatomy

Genes whose perturbation gives this phenotype (5):
- ptch2 (patched 2): (osteoclast differentiated) ptch2<hu1602/hu1602> ZDB-PUB-091120-45
- bka: (curved) bka<tft38/tft38> (AB) ZDB-PUB-110119-23
- golgb1 (golgin B1): (fractured) golgb1<bsl077/bsl077> ZDB-PUB-210505-6
- mmp17b (matrix metallopeptidase 17b): (deformed) AB/TU + MO1-mmp17b ZDB-PUB-131112-3
- unm_tft74: (curved) unm_tft74<tft74/tft74> (AB) ZDB-PUB-110119-23

Further genes annotated to more specific terms (41):
- admp (anti-dorsalizing morphogenic protein)
- apela (apelin receptor early endogenous ligand)
- b3galt6 (beta-1,3-galactosyltransferase 6)
- blo
- bmp1a (bone morphogenetic protein 1a)
- camk2b1 (calcium/calmodulin dependent protein kinase II beta 1)
- cdkl5 (cyclin dependent kinase like 5)
- chrd (chordin)
- col22a1 (collagen, type XXII, alpha 1)
- col9a1c (collagen, type IX, alpha 1c)
- cyp26b1 (cytochrome P450 family 26 subfamily B member 1)
- eda (ectodysplasin A)
- edar (ectodysplasin A receptor)
- evx1 (even-skipped homeobox 1)
- gdf5 (growth differentiation factor 5)
- gja1b (gap junction protein alpha 1b)
- gpc4 (glypican 4)
- hoxb13a (homeobox B13a)
- hoxc13a (homeobox C13a)
- kcnk5b (potassium two pore domain channel subfamily K member 5b)
- knz
- lef1 (lymphoid enhancer binding factor 1)
- llgl1 (LLGL scribble cell polarity complex component 1)
- mafbb (v-maf avian musculoaponeurotic fibrosarcoma oncogene homolog Bb)
- mmp13a.1 (matrix metallopeptidase 13a, tandem duplicate 1)
- msmo1 (methylsterol monooxygenase 1)
- plod2 (procollagen-lysine, 2-oxoglutarate 5-dioxygenase 2)
- prkcz (protein kinase C, zeta)
- rspo2 (R-spondin 2)
- slc12a7a (solute carrier family 12 member 7a)
- socs4 (suppressor of cytokine signaling 4)
- sp7 (Sp7 transcription factor)
- tbxta (T-box transcription factor Ta)
- tmem38b (transmembrane protein 38B)
- trpm7 (transient receptor potential cation channel, subfamily M, member 7)
- unm_mh18
- unm_tft72
- waslb (WASP like actin nucleation promoting factor b)
- wat
- wnt16 (wingless-type MMTV integration site family, member 16)
- wnt5b (wingless-type MMTV integration site family, member 5b)
